Organism: Danio rerio
Source: Gene Ontology annotations
Aspect: molecular function
Evidence codes: IEA electronic annotation; ISS sequence or structural similarity

Genes annotated directly (2):
- dph1 (diphthamide biosynthesis 1): contributes to, ISS | enables, IEA; ISS
- dph2 (diphthamide biosynthesis 2): contributes to, ISS | enables, IEA

GO term: 2-(3-amino-3-carboxypropyl)histidine synthase activity
Catalysis of the reaction S-adenosyl-L-methionine + L-histidine-[translation elongation factor 2] = S-methyl-5-thioadenosine + 2-[(3S)-3-amino-3-carboxypropyl]-L-histidine-[translation elongation factor 2].
Identifier: GO:0090560
Parent terms: is a transferase activity, transferring alkyl or aryl (other than methyl) groups
